CTD Gene-Disease Associations
Organism: Homo sapiens
Source: Harmonizome
Disease-gene interactions from manually curated literature

Urinary Tract Infections: NOS2, POMC, PGD
Aortic Aneurysm, Familial Abdominal 3: AAA3
Anterior polar cataract 2: CTAA2
Brachydactyly-Syndactyly Syndrome: HOXD13
  OMIM mapping confirmed by DO. [SN]. (Human Disease Ontology, DOID_0050689)
Neutrophil Chemotactic Response, Abnormal: GNE, NR3C1, BHLHE41
Glaucoma 1, Open Angle, J: GLC1J
Neutropenia, Nonimmune Chronic Idiopathic, Adult: GFI1
Kniest dysplasia: COL2A1
  An osteochondrodysplasia that has_material_basis_in a mutation in the COL2A1 gene which results_in dwarfism with a short trunk and limbs as well as vision and hearing problems. The disease has_symptom large joints, has_symptom wide set eyes, has_symptom round flat face. (Human Disease Ontology, DOID_0080045)
Griscelli syndrome type 1: MYO5A
ALPORT SYNDROME, X-LINKED: COL4A5
Kenny Caffey syndrome: TBCE
Serum Sickness: ALB
Glycogen Storage Disease IB: SLC37A4
TUMOR SUPPRESSOR GENE ON CHROMOSOME 11: TSG11
Usher Syndrome, Type IG: USH1G
Neuronopathy, Distal Hereditary Motor, Type Viib: DCTN1
Anemia, Neonatal: SPTB
Epileptic Encephalopathy, Early Infantile, 3: SLC25A22
Carnitine palmitoyl transferase 1A deficiency: CPT1A
  Carnitine palmitoyltransferase 1A (CPT-1A) deficiency is an inborn error of metabolism that affects mitochondrial oxidation of long chain fatty acids (LCFA) in the liver and kidneys, and is characterized by recurrent attacks of fasting-induced hypoketotic hypoglycemia and risk of liver failure. (Orphanet Rare Disease Ontology, Orphanet_156)
Microphthalmia, Isolated, with Coloboma 1: MCOPCB1
BLEEDING DISORDER, PLATELET-TYPE, 8: P2RY12
Protein Deficiency: SOD1, CAT, GSR
Hypercarotenemia And Vitamin A Deficiency, Autosomal Dominant: BCO1
Leukodystrophy, Globoid Cell: GALC
ALCOHOL SENSITIVITY, ACUTE: ALDH2
Orofacial Cleft 1: MTHFR, OFC1, MTR
Deafness, Autosomal Recessive, 24: RDX
BRACHYDACTYLY-MENTAL RETARDATION SYNDROME: HDAC4
Cardiomyopathy, Familial Restrictive, 2: RCM2
Leukemia, Megakaryoblastic, Acute: BIRC5
